Set: extravasation
Species: Homo sapiens
Database: Harmonizome dataset GeneRIF Biological Term Annotations
Set type: biological term
Association: gene-biological term associations from literature-supported statements describing functions of genes
Measurement: association by literature curation

Genes (54):
ACTN1, ACTN4, ADAM12, AKT2, ANGPT1, APP, AQP1, AQP4, BRAF, C3, C5, CD151, CD226, CD44, CDCP1, CDH5, CX3CL1, CXCL12, CXCL8, CXCR3, CXCR4, DBNL, DOCK4, F3, F7,
GMDS, ICAM1, IDO1, IL15, IL1R1, ITGA4, ITGA6, ITGAL, ITGB1, LGALS1, MAPK14, MMP2, MMP9, MTOR, NCF1, NECTIN2, NECTIN3, PADI1, PIK3CA, PTGS2, PVR, RPL19, SELE, SELPLG, SPARC,
THY1, VCAM1, VCL, VWF
